Transcription factor: HAND2 (heart and neural crest derivatives expressed 2)
Species: Homo sapiens
Database: ChEA3 tissue library, colon
Content: genes co-expressed with the factor in samples of this tissue

Co-expressed genes (300):
MEIS1, ATP1A2, MYL9, HSPB8, TACR2, LMOD1, HSPB6, ACTG2, SMTN, JPH2, KCNH2, ADCY5, TAGLN, NPTX1, CSRP1, POPDC2, KANK2, LDB3, PGM5, HSPB7, RBPMS, MAB21L2, AOC3, CASQ2, CACNA1H,
PRELP, PNCK, SPEG, CNN1, FXYD6, IRAG1, LIMS2, CPXM2, HLF, KLHDC8B, CHRDL1, SH3BGR, RNF150, MAMDC2, RBPMS2, KCNMA1, SYNM, TMEM200B, MYH11, REEP1, ACTA2, SORBS1, PDZRN4, TCEAL2, LMO3,
PPP1R12B, RERG, DES, SMYD1, ILK, PTGIS, PDZRN3, AGTR1, OLFML2A, CACNA1C, TNS1, MYLK, RASL12, SVIL, MGP, GASK1A, GNAO1, ITGA7, MORN5, NXPH3, SSC5D, PLN, DMPK, TMEM35A, MYOCD,
ATP2B4, FBXO32, MSRB3, MRGPRF, PRIMA1, ZCCHC24, DPT, SPARCL1, STON1, PDLIM3, BCHE, ANGPTL1, TENT5B, KCNMB1, DIXDC1, KLF9, PEG3, ARHGEF25, DSTN, STARD13, PRICKLE2, THBS4, ASB2, AMOTL1, ZBTB16,
NGB, SOBP, TMOD1, PALLD, DIP2C, GPRASP1, SLMAP, FBXL22, FHL1, HAND1, ITIH5, BEX4, SCN7A, CAMK2G, FLNC, CSPG4, PTGER3, CNR1, TPM2, WDR86, ZNF853, DNAJB5, GUCY1A1, PRKG1, DPP6,
C1QTNF7, CORO6, NFATC4, PRUNE2, METTL24, CAB39L, MTURN, CBX7, PRDM6, HDAC4, ASB5, PTCHD1, NIBAN1, FERMT2, PLIN4, AC013461.1, FILIP1, PHOX2B, PGR, CRTAP, ANK2, TGFB1I1, GUCY1B1, PIRT, ZNF248,
LRIG1, SLC8A2, ROR2, COL24A1, RAB23, BNC2, ZBTB47, ITGA9, PDLIM7, GYG1, MYOM1, EPM2A, JAZF1, FYCO1, ARHGAP6, GPR17, SORBS2, DMD, RAMP1, SLC24A3, DPYSL3, RAB9B, CACNA2D1, CCBE1, ADHFE1,
TSPAN2, ZEB1, CFL2, ARHGEF26, MXRA7, SHISAL1, SMPX, TBC1D1, SLIT2, SETBP1, ACACB, OSR1, SYNPO2, ADAM33, PLXNB3, ZNF25, ARHGAP10, FNDC1, GLP2R, CCDC69, ARHGEF17, KCNA5, DEMA1, NT5DC3, KIAA0408,
JCAD, BOC, HLX, EMILIN1, ITPKB, DDR2, PBX3, CPED1, FLNA, RBFOX3, MASP1, TGFBR3, MEIS2, EPHA7, HMCN2, ZBTB4, GPX3, TPM1, PBX1, GPRASP2, ANTXR2, PCP4, ISLR, PLPP7, POPDC1,
FOXP2, CHRNA3, ITPR1, NECAB1, LONRF2, ADGRD1, ASPN, DENND6A, PPP1R1A, PPP1R12A, MTERF2, MTCL1, SSPN, NKAPL, NEXN, JAM3, RP11-195F19.5, PLEKHO1, COL8A2, RSPO2, LSAMP, AKT3, VIPR2, SEMA4C, PLA2G5,
MAPK4, ULK2, EML1, PARVA, GALNT17, NKX3-2, ZNF528, CDH19, PTPRM, MICALL1, KCTD7, CNGA3, DCHS2, DENND2B, C3orf80, TES, RP11-541E12.1, KCNN3, RAB34, COL21A1, FAXC, CACNB2, TSPYL5, ADARB1, EPHA6,
GRIK5, ADCYAP1R1, SRF, TEAD3, COL6A2, PABPC5, CCDC9B, C16orf86, TNC, SLC8A1, BTC, CRY2, DISP1, PYGM, LRCH2, DTX3, CAP2, VSTM4, ARHGEF37, NRXN3, ANGPTL2, HAPLN2, CEBPD, MITF, NFASC
